Set: TG(20:5(5Z,8Z,11Z,14Z,17Z)/14:0/22:5(7Z,10Z,13Z,16Z,19Z))
Species: Homo sapiens
Database: Harmonizome dataset HMDB Metabolites of Enzymes
Link: http://www.hmdb.ca/metabolites/HMDB55686
Set type: metabolite
Association: protein-metabolite associations by manual literature curation
Measurement: association by literature curation

Genes (34):
APOA1, APOA4, APOA5, APOB, APOC3, APOE, CD36, CEL, CES1, CETP, CPT1A, CPT1B, CPT2, DGAT1, DGAT2, LIPA, LIPC, LIPE, LIPF, LIPG, LPL, MGLL, MOGAT1, MOGAT2, MOGAT3,
MTTP, P4HB, PLB1, PNLIP, PNLIPRP1, PNLIPRP2, PNPLA3, PNPLA4, SLC27A1
